GO term: mannan polymerase complex
Species: Saccharomyces cerevisiae S288C
Database: Gene Ontology annotations
Description: A protein complex with alpha-(1->6)-mannosyltransferase activity, located in the cis Golgi membrane; adds mannan to N-linked glycans on proteins.
Identifier: GO:0000136
Synonyms: alpha-1,6-mannosyltransferase complex
Parent terms: is a mannosyltransferase complex; is a membrane protein complex; part of Golgi cis cisterna; part of Golgi membrane
Aspect: cellular component
Evidence codes: IBA biological aspect of ancestor; IDA direct assay; IEA electronic annotation; IPI physical interaction; TAS traceable author statement

Genes annotated directly (7):
- ANP1 (Anp1p): part of, IPI PMID:10037752; IDA PMID:9430634; TAS PMID:9434768; IBA; 1 more
- HOC1 (alpha-1,6-mannosyltransferase): part of, IDA PMID:10037752; IPI PMID:10037752; IPI with ANP1, MNN9 PMID:9430634; IDA PMID:9434768; 1 more
- MNN10 (alpha-1,6-mannosyltransferase): part of, IDA PMID:10037752; IPI PMID:10037752
- MNN11 (alpha-1,6-mannosyltransferase): part of, IDA PMID:10037752; IPI PMID:10037752; IPI with ANP1, MNN9 PMID:9430634; IBA
- MNN9 (mannosyltransferase complex subunit MNN9): part of, IPI PMID:10037752; IPI PMID:24026536; IDA PMID:9430634; IBA; 1 more
- OCH1 (initiation-specific alpha-1,6-mannosyltransferase): part of, IBA
- VAN1 (Van1p): part of, IPI PMID:24026536; IDA PMID:9430634; IDA PMID:9434768; IBA
